NCOR2
Homo sapiens, miEAA, miRTarBase mature

microRNAs (61):
hsa-miR-100-5p hsa-miR-10a-5p hsa-miR-10b-5p hsa-miR-1249-5p hsa-miR-125b-5p hsa-miR-1266-5p hsa-miR-1273h-5p hsa-miR-130b-5p hsa-miR-1321 hsa-miR-149-3p hsa-miR-15a-5p hsa-miR-15b-5p hsa-miR-16-5p hsa-miR-195-5p hsa-miR-20a-5p hsa-miR-2110 hsa-miR-2277-5p hsa-miR-25-5p hsa-miR-30b-3p hsa-miR-30c-5p hsa-miR-3178 hsa-miR-3197 hsa-miR-34a-3p hsa-miR-3612 hsa-miR-3689a-3p
hsa-miR-3689b-3p hsa-miR-3689c hsa-miR-3937 hsa-miR-4274 hsa-miR-4313 hsa-miR-4443 hsa-miR-4510 hsa-miR-4518 hsa-miR-4530 hsa-miR-4728-5p hsa-miR-4739 hsa-miR-4756-5p hsa-miR-4802-5p hsa-miR-510-5p hsa-miR-6085 hsa-miR-6127 hsa-miR-6129 hsa-miR-6130 hsa-miR-6133 hsa-miR-650 hsa-miR-658 hsa-miR-6757-5p hsa-miR-6779-5p hsa-miR-6780a-5p hsa-miR-6785-5p
hsa-miR-6797-5p hsa-miR-6798-5p hsa-miR-6799-5p hsa-miR-6807-5p hsa-miR-6813-5p hsa-miR-6858-3p hsa-miR-6871-5p hsa-miR-6883-5p hsa-miR-7106-5p hsa-miR-7108-3p hsa-miR-9-5p
